Organism: Homo sapiens
Source: DisGeNET, curated associations
Class: Disease or Syndrome

Associated genes (12):
- CCL2 (C-C motif chemokine ligand 2): score 0.50; CTD; 1 papers
- ADAM33 (ADAM metallopeptidase domain 33): score 0.40; CTD; 1 papers
- IL13 (interleukin 13): score 0.38; CTD; 2 papers
- IL1RN (interleukin 1 receptor antagonist): score 0.32; CTD; 1 papers
- TAC1 (tachykinin precursor 1): score 0.31; CTD; 1 papers
- CALCA (calcitonin related polypeptide alpha): score 0.30; CTD; 2 papers
- CXCL1 (C-X-C motif chemokine ligand 1): score 0.30; CTD; 1 papers
- ICAM1 (intercellular adhesion molecule 1): score 0.30; CTD; 1 papers
- NGF (nerve growth factor): score 0.30; CTD; 1 papers
- PTGS1 (prostaglandin-endoperoxide synthase 1): score 0.30; CTD; 1 papers
- VIP (vasoactive intestinal peptide): score 0.30; CTD; 2 papers
- TRPA1 (transient receptor potential cation channel subfamily A member 1): score 0.30; CTD; 1 papers

Disease: Bronchial Hyperreactivity
UMLS: C0085129
